# Cyclins (CCN)

Organism: Homo sapiens
Source: HGNC gene groups

Cyclins are a family of proteins that control the progression of cells through the cell cycle by activating cyclin-dependent kinase (Cdk) enzymes.

Members (31):
- CCNA1 (cyclin A1)
- CCNA2 (cyclin A2)
- CCNB1 (cyclin B1)
- CCNB2 (cyclin B2)
- CCNB3 (cyclin B3)
- CCNC (cyclin C)
- CCND1 (cyclin D1)
- CCND2 (cyclin D2)
- CCND3 (cyclin D3)
- CCNE1 (cyclin E1)
- CCNE2 (cyclin E2)
- CCNF (cyclin F)
- CCNG1 (cyclin G1)
- CCNG2 (cyclin G2)
- CCNH (cyclin H)
- CCNI (cyclin I)
- CCNI2 (cyclin I family member 2)
- CCNJ (cyclin J)
- CCNJL (cyclin J like)
- CCNK (cyclin K)
- CCNL1 (cyclin L1)
- CCNL2 (cyclin L2)
- CCNO (cyclin O)
- CCNP (cyclin P)
- CCNQ (cyclin Q)
- CCNT1 (cyclin T1)
- CCNT2 (cyclin T2)
- CCNY (cyclin Y)
- CCNYL1 (cyclin Y like 1)
- CCNYL2 (cyclin Y like 2 (pseudogene))
- CCNYL3 (cyclin Y like 3 (pseudogene))

Identifier: HGNC group 473
